Relations of Homo sapiens SNRNP48 in curated interaction databases, through Pathway Commons

SNRNP48 interacts with CDCA7L (IntAct/BioGRID) [PMID 32296183]; ELAVL1 (BioGRID) [PMID 19322201]; ELOVL6 (BioGRID) [PMID 35271311]; ENKD1 (IntAct/BioGRID) [PMID 32296183]; ESR2 (BioGRID) [PMID 29509190]; EXOSC7 (BioGRID) [PMID 34133714]; GPX4 (BioGRID) [PMID 34133714]; GRN (BioGRID) [PMID 34133714]; HUNK (IntAct) [PMID 35914814]; LUC7L2 (BioGRID) [PMID 34133714]; MRPS27 (BioGRID) [PMID 34133714]; NCBP3 (IntAct) [PMID 26382858]; PHF5A (BioGRID) [PMID 33961781]; PRPF6 (BioGRID) [PMID 34133714]; PTBP3 (IntAct) [PMID 22575643]; RAD18 (BioGRID) [PMID 31076518]; RNU11 (BioGRID) [PMID 15146077]; RNU12 (BioGRID) [PMID 15146077]; S100P (BioGRID) [PMID 33961781]; SF3B1 (BioGRID) [PMID 35271311]; SF3B6 (BioGRID) [PMID 35271311]; SLC16A11 (IntAct) [PMID 28666119]; SNRNP35 (IntAct/BioGRID) [PMID 28514442, 33961781]; SNRPB (BioGRID) [PMID 33961781, 35271311]; SNRPD2 (BioGRID) [PMID 35271311].
SNRNP48 interacts with SNRPD3 (BioGRID) [PMID 33961781]; SNRPE (IntAct/BioGRID) [PMID 28514442, 33961781]; SNRPF (IntAct/BioGRID) [PMID 28514442, 33961781, 35271311]; SNRPG (BioGRID) [PMID 28514442, 33961781]; SNRPGP15 (IntAct) [PMID 28514442]; SNRPN (IntAct/BioGRID) [PMID 28514442, 33961781]; SPRED1 (IntAct) [PMID 32814053]; SRSF8 (BioGRID) [PMID 34133714]; SUPT5H (BioGRID) [PMID 34133714]; TFIP11 (BioGRID) [PMID 34133714]; UBASH3A (IntAct/BioGRID) [PMID 32296183]; UTP14A (BioGRID) [PMID 34133714]; ZCRB1 (IntAct/BioGRID) [PMID 28514442, 33961781]; ZMAT5 (IntAct/BioGRID) [PMID 28514442, 33961781]; ZRANB1 (BioGRID) [PMID 35944360]; ZRSR2 (IntAct/BioGRID) [PMID 26186194, 28514442, 33961781].
SNRNP48 is in a complex with DHX15 (CORUM) [PMID 15146077]; PDCD7 (CORUM) [PMID 15146077]; PRKRIP1 (CORUM) [PMID 15146077]; PRPF8 (CORUM) [PMID 15146077]; RNPC3 (CORUM) [PMID 15146077]; SF3B1 (CORUM) [PMID 15146077]; SF3B2 (CORUM) [PMID 15146077]; SF3B3 (CORUM) [PMID 15146077]; SF3B4 (CORUM) [PMID 15146077]; SF3B5 (CORUM) [PMID 15146077]; SF3B6 (CORUM) [PMID 15146077]; SNRNP25 (CORUM) [PMID 15146077]; SNRNP35 (CORUM) [PMID 15146077]; SNRPB (CORUM) [PMID 15146077]; SNRPD1 (CORUM) [PMID 15146077]; SNRPD2 (CORUM) [PMID 15146077]; SNRPD3 (CORUM) [PMID 15146077]; SNRPE (CORUM) [PMID 15146077]; SNRPF (CORUM) [PMID 15146077]; SNRPG (CORUM) [PMID 15146077]; SRSF7 (CORUM) [PMID 15146077]; TOE1 (CORUM) [PMID 15146077]; YBX1 (CORUM) [PMID 15146077]; ZCRB1 (CORUM) [PMID 15146077]; ZMAT5 (CORUM) [PMID 15146077].
SNRNP48 is in a complex with ZRSR2 (CORUM) [PMID 15146077].